# ATP hydrolysis activity

Organism: Macaca mulatta
Source: Gene Ontology annotations
Aspect: molecular function
Evidence codes: IBA biological aspect of ancestor; IEA electronic annotation; ISS sequence or structural similarity

Catalysis of the reaction: ATP + H2O = ADP + H+ phosphate. ATP hydrolysis is used in some reactions as an energy source, for example to catalyze a reaction or drive transport against a concentration gradient.

Genes annotated directly (5):
- ABCG5 (ATP binding cassette subfamily G member 5): enables, IEA | contributes to, IEA
- ABCG8 (ATP binding cassette subfamily G member 8): enables, IEA | contributes to, IEA
- CFTR (CF transmembrane conductance regulator): enables, IEA; ISS
- DDX39B (DExD-box helicase 39B): enables, IEA; ISS
- NLRP3 (NLR family pyrin domain containing 3): enables, IEA; ISS

Genes annotated directly: enables, IEA (228):
A0A5F7ZP35, ABCA1, ABCA12, ABCA13, ABCA2, ABCA3, ABCA4, ABCA5, ABCA6, ABCA7, ABCA8, ABCA9, ABCB1, ABCB10, ABCB11, ABCB4, ABCB5, ABCB6, ABCB7, ABCB8, ABCB9, ABCC1, ABCC10, ABCC11, ABCC12,
ABCC13, ABCC2, ABCC3, ABCC4, ABCC5, ABCC6, ABCC8, ABCC9, ABCD1, ABCD2, ABCD3, ABCD4, ABCE1, ABCF1, ABCF2, ABCF3, ABCG1, ABCG2, ABCG4, ACTB, AFG3L2, AK6, ALPL, ASCC3, ATAD1,
ATAD5, ATF7IP, ATG9A, ATP10A, ATP10B, ATP10D, ATP11A, ATP11B, ATP11C, ATP12A, ATP13A1, ATP13A2, ATP13A3, ATP13A4, ATP13A5, ATP1A1, ATP1A2, ATP1A3, ATP1A4, ATP2A1, ATP2A2, ATP2A3, ATP2B1, ATP2B2, ATP2B3,
ATP2B4, ATP2C1, ATP2C2, ATP4A, ATP6V1A, ATP7A, ATP7B, ATP8A1, ATP8A2, ATP8B1, ATP8B2, ATP8B3, ATP8B4, ATP9A, ATP9B, ATRX, BCS1L, BLM, BTAF1, C15H9orf78, CCT2, CCT3, CCT4, CCT5, CCT6A,
CCT6B, CCT7, CCT8, CHD1L, CHD9, CHTF18, DDX10, DDX18, DDX31, DDX3X, DDX49, DDX54, DDX55, DHX29, DHX30, DHX34, DHX58, DNA2, DYNC2H1, EIF4A2, ENTPD1, ENTPD2, ENTPD3, ENTPD8, ERCC3,
F7ALC4, F7HHF9, HSPA2, HSPA4, HSPA4L, HSPH1, HYOU1, IGHMBP2, LOC114674453, LOC693577, LOC702125, LOC707493, LONP1, LONP2, MAMU-DOB, MCM2, MCM4, MCM5, MLH1, MLH3, MORC2, MORC3, MORC4, MSH2, MYH3,
MYO19, MYO1E, MYO5A, NAV2, NAV3, NLRP1, NLRP10, OLA1, ORC1, ORC4, PIF1, PMS1, PMS2, POLQ, PSMB8, PSMC1, PSMC2, PSMC3, PSMC4, PSMC5, PSMC6, RAD50, RAD54L2, RECQL, RECQL5,
RFC1, RFC2, RFC4, RFC5, RHOBTB3, RHOT1, RHOT2, RIGI, RIOK1, RNF213, RTEL1, RUVBL1, RUVBL2, SHOC1, SLC25A16, SMARCA2, SMARCA4, SMARCA5, SMC1A, SMC1B, SMC2, SMC3, SMC4, SMC5, SMC6,
SMCHD1, SMPDL3A, SNRNP200, SNTB2, SPG7, TAP1, TAP2, TCP1, TDRD9, TOR1A, TOR1B, TOR2A, TOR3A, TOR4A, TRIP13, TTF2, TWNK, UPF1, VCP, VPS4A, VWA1, VWA8, WRN, WRNIP1, XRCC5,
XRCC6, YME1L1, YTHDC2

Genes annotated directly: enables, IBA (39):
CHD1, CHD2, CHD5, F6PM91, INO80, KIF12, KIF13A, KIF13B, KIF15, KIF16B, KIF18A, KIF18B, KIF19, KIF1A, KIF1B, KIF1C, KIF20A, KIF21A, KIF21B, KIF22, KIF23, KIF25, KIF27, KIF2A, KIF2B,
KIF2C, KIF3A, KIF3B, KIF3C, KIF5A, KIF5B, KIF5C, KIF6, KIF7, KIF9, KIFC1, KIFC2, LOC719690, SRCAP

Genes annotated directly: enables, IEA; IBA (22):
AFG1L AFG2A ATAD2B CARNS1 CHD6 CHD7 CHD8 FIGN GET3 HSP90AB1 HSP90B1 HSPA13 HSPA14 HSPA8 HSPA9 MDN1 NSF PEX1 PEX6 SPAST TRAP1 VPS4B

Genes annotated directly: enables, IBA; IEA (21):
- A0A1D5Q6J4
- ATAD2 (ATPase family AAA domain containing 2)
- C9H10orf88 (chromosome 9 C10orf88 homolog)
- CHD3 (chromodomain helicase DNA binding protein 3)
- CHD4 (chromodomain helicase DNA binding protein 4)
- CLPB (ClpB family mitochondrial disaggregase)
- CLPX (caseinolytic mitochondrial matrix peptidase chaperone subunit X)
- DHX9 (DExH-box helicase 9)
- F6TSW2
- FIGNL1 (fidgetin like 1)
- HSP90AA1 (heat shock protein 90 alpha family class A member 1)
- HSPA1L (heat shock protein family A (Hsp70) member 1 like)
- HSPA5 (heat shock protein family A (Hsp70) member 5)
- KATNA1 (katanin catalytic subunit A1)
- KATNAL1 (katanin catalytic subunit A1 like 1)
- KATNAL2 (katanin catalytic subunit A1 like 2)
- KIF14 (kinesin family member 14)
- KIF20B (kinesin family member 20B)
- LOC709412 (heat shock cognate 71 kDa protein-like)
- LOC720054 (heat shock 70 kDa protein 1A)
- NVL (nuclear VCP like)

Identifier: GO:0016887
Synonyms: adenosine 5'-triphosphatase activity; adenosine triphosphatase activity; adenosinetriphosphatase activity; ATP hydrolase activity; ATP phosphohydrolase activity
Parent terms: is a ribonucleoside triphosphate phosphatase activity; part of ATP-dependent activity
